SK-GT-2
Homo sapiens, Harmonizome dataset COSMIC Cell Line Gene CNV Profiles

cell line derived from -666 (Catalogue of Somatic Mutations In Cancer)

Set type: cell line
Association: gene-cell line associations by copy number variation of gene across cell lines
Measurement: copy number variation by microarray

High copy number (102):
- ABCC6P2 (ATP binding cassette subfamily C member 6 pseudogene 2)
- NDE1 (nudE neurodevelopment protein 1)
- TPSB2 (tryptase beta 2)
- TMEM204 (transmembrane protein 204)
- MPV17L (MPV17 mitochondrial inner membrane protein like)
- C1QTNF8 (C1q and TNF related 8)
- LMF1 (lipase maturation factor 1)
- BMERB1 (bMERB domain containing 1)
- TPSG1 (tryptase gamma 1)
- DCLK1 (doublecortin like kinase 1)
- MYH11 (myosin heavy chain 11)
- TELO2 (telomere maintenance 2)
- PTX4 (pentraxin 4)
- SOX8 (SRY-box transcription factor 8)
- MIR484 (microRNA 484)
- CCDC154 (coiled-coil domain containing 154)
- BAIAP3 (BAI1 associated protein 3)
- IFT140 (intraflagellar transport 140)
- LINC00457 (long independently transcribed non-coding RNA 457)
- NBEA (neurobeachin)
- MIR548F5 (microRNA 548f-5)
- CEP20 (centrosomal protein 20)
- UNKL (unk like zinc finger)
- CACNA1H (calcium voltage-gated channel subunit alpha1 H)
- TPSD1 (tryptase delta 1)
- SOHLH2 (spermatogenesis and oogenesis specific basic helix-loop-helix 2)
- TPSAB1 (tryptase alpha/beta 1)
- MARF1 (meiosis regulator and mRNA stability factor 1)
- SSTR5-AS1 (SSTR5 antisense RNA 1)
- SSTR5 (somatostatin receptor 5)
- GNPTG (N-acetylglucosamine-1-phosphate transferase subunit gamma)
- UQCC4 (ubiquinol-cytochrome c reductase complex assembly factor 4)
- TSR3 (TSR3 ribosome maturation factor)
- CLCN7 (Cl-/H+ antiporter 7)
- UBE2I (ubiquitin conjugating enzyme E2 I)
- UTP6 (UTP6 small subunit processome component)
- COPRS (coordinator of PRMT5 and differentiation stimulator)
- RFC3 (replication factor C subunit 3)
- N4BP2L2-IT2 (N4BPL2 intronic transcript 2)
- MICOS10P1 (MICOS10 pseudogene 1)
- N4BP2L1 (NEDD4 binding protein 2 like 1)
- N4BP2L2 (NEDD4 binding protein 2 like 2)
- BRCA2 (BRCA2 DNA repair associated)
- LINC00423 (long independently transcribed non-coding RNA 423)
- KL (klotho)
- PDS5B (PDS5 cohesin associated factor B)
- STARD13-AS (STARD13 antisense RNA)
- STARD13 (StAR related lipid transfer domain containing 13)
- PHGDH (phosphoglycerate dehydrogenase)
- DZIP1 (DAZ interacting zinc finger protein 1)
- UGGT2 (UDP-glucose glycoprotein glucosyltransferase 2)
- CLDN10 (claudin 10)
- ABCC4 (ATP binding cassette subfamily C member 4 (PEL blood group))
- SOX21 (SRY-box transcription factor 21)
- DNAJC3 (DnaJ heat shock protein family (Hsp40) member C3)
- HMGCS2 (3-hydroxy-3-methylglutaryl-CoA synthase 2)
- SNORD124 (small nucleolar RNA, C/D box 124)
- CSF3 (colony stimulating factor 3)
- MED24 (mediator complex subunit 24)
- PSMD3 (proteasome 26S subunit, non-ATPase 3)
- GSDMA (gasdermin A)
- LRRC3C (leucine rich repeat containing 3C)
- ORMDL3 (ORMDL sphingolipid biosynthesis regulator 3)
- ZPBP2 (zona pellucida binding protein 2)
- PPP1R1B (protein phosphatase 1 regulatory inhibitor subunit 1B)
- STARD3 (StAR related lipid transfer domain containing 3)
- PNMT (phenylethanolamine N-methyltransferase)
- ENPP2 (ectonucleotide pyrophosphatase/phosphodiesterase 2)
- TCAP (titin-cap)
- MIEN1 (migration and invasion enhancer 1)
- EXT1 (exostosin glycosyltransferase 1)
- GRB7 (growth factor receptor bound protein 7)
- PGAP3 (post-GPI attachment to proteins phospholipase 3)
- MIR4728 (microRNA 4728)
- ERBB2 (erb-b2 receptor tyrosine kinase 2)
- IKZF3 (IKAROS family zinc finger 3)
- SAMD12 (sterile alpha motif domain containing 12)
- PDXDC1 (pyridoxal dependent decarboxylase domain containing 1)
- MIR3179-3 (microRNA 3179-3)
- NOMO1 (NODAL modulator 1)
- MIR3180-3 (microRNA 3180-3)
- CCDC169 (coiled-coil domain containing 169)
- CRAMP1 (cramped chromatin regulator 1)
- SPART (spartin)
- CCDC169-SOHLH2 (CCDC169-SOHLH2 readthrough)
- CLDN10-AS1 (CLDN10 antisense RNA 1)
- HS6ST3 (heparan sulfate 6-O-sulfotransferase 3)
- AUTS2 (activator of transcription and developmental regulator AUTS2)
- TGDS (TDP-glucose 4,6-dehydratase)
- DCT (dopachrome tautomerase)
- GPR180 (G protein-coupled receptor 180)
- GPC6 (glypican 6)
- CCAT1 (colon cancer associated transcript 1)
- POU5F1B (POU class 5 homeobox 1B)
- IGHG1 (immunoglobulin heavy constant gamma 1 (G1m marker))
- IGHE (immunoglobulin heavy constant epsilon)
- IGHD (immunoglobulin heavy constant delta)
- ADAM6 (ADAM metallopeptidase domain 6 (pseudogene))
- FAM30A (family with sequence similarity 30 member A)
- LINC00226 (long independently transcribed non-coding RNA 226)
- MIR1204 (microRNA 1204)
- PVT1 (Pvt1 oncogene)

Low copy number (27):
- PCCA-AS1 (PCCA antisense RNA 1)
- GGACT (gamma-glutamylamine cyclotransferase)
- PCCA (propionyl-CoA carboxylase subunit alpha)
- SAMSN1 (SAM domain, SH3 domain and nuclear localization signals 1)
- USP25 (ubiquitin specific peptidase 25)
- MIR99A (microRNA 99a)
- MIRLET7C (microRNA let-7c)
- ANKRD20A11P (ankyrin repeat domain 20 family member A11, pseudogene)
- C21orf91 (chromosome 21 open reading frame 91)
- ABCC13 (ATP binding cassette subfamily C member 13 (pseudogene))
- C21orf91-OT1 (C21orf91 overlapping transcript 1)
- LINC03147 (long independently transcribed non-coding RNA 3147)
- MIR125B2 (microRNA 125b-2)
- POTED (POTE ankyrin domain family member D)
- HSPA13 (heat shock protein family A (Hsp70) member 13)
- BTG3 (BTG anti-proliferation factor 3)
- RBM11 (RNA binding motif protein 11)
- SAMSN1-AS1 (SAMSN1 antisense RNA 1)
- LOC388813
- LINC01549 (long independently transcribed non-coding RNA 1549)
- CXADR (CXADR cell adhesion molecule)
- LIPI (lipase I)
- NRIP1 (nuclear receptor interacting protein 1)
- SNORD74 (small nucleolar RNA, C/D box 74)
- PSG4 (pregnancy specific beta-1-glycoprotein 4)
- LOC284344 (uncharacterized LOC284344)
- BTNL3 (butyrophilin like 3)
